Organism: Drosophila melanogaster
Source: FlyEnrichr library GO Cellular Component 2018
Set type: genes annotated to a Gene Ontology cellular component

Genes (10):
- Caf1-55 (Chromatin assembly factor 1, p55 subunit)
- corto (corto)
- E(z) (Enhancer of zeste)
- esc (extra sexcombs)
- escl (escl)
- HDAC1 (Histone deacetylase 1)
- Jarid2 (Jumonji, AT rich interactive domain 2)
- jing (jing)
- Pcl (Polycomblike)
- Su(z)12 (Su(z)12)

Set: ESC/E(Z) complex (GO:0035098)
